GTPase activity
Candida albicans SC5314, Gene Ontology annotations

Catalysis of the reaction: GTP + H2O = GDP + H+ + phosphate.

Identifier: GO:0003924
Parent terms: is a ribonucleoside triphosphate phosphatase activity
Aspect: molecular function
Evidence codes: IBA biological aspect of ancestor; IDA direct assay; IEA electronic annotation; IGI genetic interaction; IMP mutant phenotype; ISS sequence or structural similarity; TAS traceable author statement

Genes annotated directly (17):
- ARF1 (Arf1p): enables, IEA; ISS PMID:1544569
- CEF3 (translation elongation factor EF-3): enables, ISS PMID:1855649
- CRL1 (Rho family GTPase): enables, IDA PMID:20637818; IBA
- EFT2 (elongation factor 2): enables, IDA PMID:10428815; IBA
- GSP1 (Ran GTPase): enables, IGI with SGD:S000004284 PMID:10854789; ISS PMID:10854789; IBA
- RAS1 (Ras family GTPase): enables, IGI with SGD:S000005627, SGD:S000005042 PMID:10515923; IGI PMID:11722734; IDA PMID:19788542; IBA
- RAS2 (Ras2p): enables, IDA PMID:19788542; IEA; IBA
- RHB1 (putative GTPase): enables, TAS PMID:19095072; IEA; IBA
- RHO1 (Rho family GTPase): enables, ISS PMID:9401032; IBA
- RHO3 (Rho family GTPase): enables, IDA PMID:20637818; IBA
- RSR1 (Ras family GTPase): enables, IMP PMID:33051364; ISS PMID:9308185; IBA
- SAR1 (Arf family GTPase): enables, IGI with SGD:S000006139 PMID:11921090; IBA
- SEC4 (Rab family GTPase): enables, IGI with SGD:S000001889 PMID:9639314; ISS PMID:9639314; ISS PMID:10854789; IBA
- SRP54 (RNA-binding signal recognition particle subunit): enables, IEA | contributes to, IBA
- TEM1 (Ras family GTPase): enables, IGI with SGD:S000004529 PMID:20949076; IBA
- VPS21 (Rab family GTPase): enables, ISS PMID:19364843; IBA
- YPT72 (Rab family GTPase): enables, ISS PMID:19364843

Genes annotated directly: enables, IEA (9):
CAALFM_C406230CA, CAALFM_C200820WA, GCD11, CAALFM_C504900CA, ARF3, YPT7, DRG1, CAALFM_C102380CA, TEF2

Genes annotated directly: enables, IEA; IBA (8):
- SRP101 (Signal recognition particle receptor subunit alpha)
- CAALFM_C602230WA (putative GTPase)
- YPT53 (Rab family GTPase)
- MTG2 (putative GTPase)
- SUP35 (translation termination factor GTPase eRF3)
- TEF1 (translation elongation factor EF-1 alpha)
- MEF2 (Mef2p)
- CAALFM_C113060CA (uncharacterized protein)

Genes annotated directly: enables, IBA (35):
- CAALFM_C704260WA (ribosome dissociation factor GTPase)
- ARL3 (Arf family GTPase)
- CAALFM_CR06520CA (Rab family GTPase)
- GEM1
- CDC10 (septin)
- RHO2 (Rho family GTPase)
- DNM1 (dynamin-related GTPase)
- SPR3 (septin)
- VPS1 (dynamin-like GTPase)
- SEP7 (septin)
- RIA1 (GTPase)
- YPT1 (Rab family GTPase)
- YPT31 (Rab family GTPase)
- GTR1 (Rag GTPase)
- NOG1 (putative GTPase)
- CDC3 (septin)
- MTG1 (putative GTPase)
- TSR1 (Tsr1p)
- CDC12 (septin)
- MGM1
- CDC42 (Rho family GTPase)
- CAG1 (guanine nucleotide-binding protein subunit alpha)
- NAG6 (dynamin-like GTPase)
- CDC11 (septin)
- CAALFM_C406790WA (putative signal sequence-binding GTPase)
- GPA2 (guanine nucleotide-binding protein subunit alpha)
- CAALFM_C702460CA (GTPase)
- BMS1 (GTPase)
- CAALFM_CR03180WA (uncharacterized protein)
- CAALFM_C502020CA (putative GTPase)
- FZO1 (mitofusin)
- SNU114 (U5 snRNP GTPase)
- RAC1 (Rho family GTPase)
- YPT52 (Rab family GTPase)
- SPR28 (Spr28p)
